Gene set: BMP binding
Species: Homo sapiens
Database: Harmonizome dataset GO Molecular Function Annotations 2023
Description: Interacting selectively and non-covalently with a member of the bone morphogenetic protein (BMP) family. (Gene Ontology, GO_0036122)
Link: http://amigo.geneontology.org/amigo/term/GO:0036122
Set type: molecular function
Association: gene-molecular function associations from curated gene annotations
Measurement: association by literature curation

Genes (16):
CER1, GREM1, ENG, NBL1, GREM2, CHRDL1, GDF5, SOST, BMPR2, CHRDL2, TCAP, UCMA, SOSTDC1, HJV, CHRD, SCUBE3
